Leukemia, Hairy Cell
Homo sapiens, Harmonizome dataset HuGE Navigator Gene-Phenotype Associations

Set type: phenotype
Association: gene-phenotype associations by automated GWAS curation
Measurement: genetic association by text-mining

Genes (8):
- HLA-DRB4 (major histocompatibility complex, class II, DR beta 4)
- HLA-A (major histocompatibility complex, class I, A)
- HLA-B (major histocompatibility complex, class I, B)
- HLA-DQB1 (major histocompatibility complex, class II, DQ beta 1)
- BRAF (B-Raf proto-oncogene, serine/threonine kinase)
- HLA-C (major histocompatibility complex, class I, C)
- TP53 (tumor protein p53)
- HLA-DRB1 (major histocompatibility complex, class II, DR beta 1)
